# BIOCARTA_CARM1_PATHWAY

Organism: Homo sapiens
Source: MSigDB C2, Enrichment Map gene sets

Genes (9):
CARM1, CREB1, CREBBP, EP300, PRKACG, PRKAR1A, PRKAR1B, RARA, RXRA
